Organism: Homo sapiens
Source: Harmonizome dataset GAD Gene-Disease Associations
Set type: disease
Association: gene-disease associations curated from genetic association studies
Measurement: genetic association by data aggregation from genome-wide association and other genetic association studies

Genes (7):
- SELE (selectin E)
- CTLA4 (cytotoxic T-lymphocyte associated protein 4)
- HLA-DRB1 (major histocompatibility complex, class II, DR beta 1)
- HLA-DQB1 (major histocompatibility complex, class II, DQ beta 1)
- TSHR (thyroid stimulating hormone receptor)
- HLA-A (major histocompatibility complex, class I, A)
- HLA-DQA1 (major histocompatibility complex, class II, DQ alpha 1)

Gene set: autoimmune thyroid disease; thyroid disease, autoimmune
disease cluster belonging to disease group immune (Genetic Association Database)
